PE(18:4(6Z,9Z,12Z,15Z)/20:3(5Z,8Z,11Z))
Homo sapiens, Harmonizome dataset HMDB Metabolites of Enzymes

Link: http://www.hmdb.ca/metabolites/HMDB09199
Set type: metabolite
Association: protein-metabolite associations by manual literature curation
Measurement: association by literature curation

Genes (42):
ATP11C PLA2G6 NAPEPLD ATP9A ATP8B2 PLTP CEPT1 PLSCR2 PLD1 ATP11B PLA2G2F SELENOI PLD4 PEMT PEBP1 ATP10D PLSCR4 ATP10B ATP8B1 PLA2G5 PLA2G1B PLSCR1 PLD3 ATP11A ABHD4
PLA2G12B PLA2G4A PLA2G2E PLA2G3 PLA2G2D ATP8B4 ATP8B3 PLSCR3 PLD2 PISD ATP10A PLA2G4B PLA2G10 ATP8A1 PLSCR5 PEBP4 ATP8A2
